Organism: Homo sapiens
Source: MSigDB 2026.2.Hs, GO molecular function

Members (16):
- PIAS4 (protein inhibitor of activated STAT 4)
- MUL1 (mitochondrial E3 ubiquitin protein ligase 1)
- RANBP2 (RAN binding protein 2)
- CBX4 (chromobox 4)
- TRIM28 (tripartite motif containing 28)
- ZMIZ2 (zinc finger MIZ-type containing 2)
- KIAA1586 (KIAA1586)
- PIAS2 (protein inhibitor of activated STAT 2)
- PIAS3 (protein inhibitor of activated STAT 3)
- ZNF451 (zinc finger protein 451)
- ZBED1 (zinc finger BED-type containing 1)
- NSMCE2 (NSE2 SUMO ligase component of SMC5/6 complex)
- ZMIZ1 (zinc finger MIZ-type containing 1)
- PIAS1 (protein inhibitor of activated STAT 1)
- EGR2 (early growth response 2)
- TRIM60 (tripartite motif containing 60)

Gene set: GOMF_SUMO_LIGASE_ACTIVITY
SUMO ligase activity
Exact source: GO:0061665
